Organism: Homo sapiens
Source: DisGeNET, all sources
Class: Disease or Syndrome

Score 0.1 to 0.3 (18):
- PDGFRA (platelet derived growth factor receptor alpha)
- HERC2 (HECT and RLD domain containing E3 ubiquitin protein ligase 2)
- NPLOC4 (NPL4 homolog, ubiquitin recognition factor)
- TSPAN10 (tetraspanin 10)
- CASC15 (cancer susceptibility 15)
- DNAH5 (dynein axonemal heavy chain 5)
- FLI1 (Fli-1 proto-oncogene, ETS transcription factor)
- SMAD3 (SMAD family member 3)
- PITX2 (paired like homeodomain 2)
- VAV2 (vav guanine nucleotide exchange factor 2)
- LRRC23 (leucine rich repeat containing 23)
- ADAMTS8 (ADAM metallopeptidase with thrombospondin type 1 motif 8)
- DOCK9 (dedicator of cytokinesis 9)
- MED13L (mediator complex subunit 13L)
- VAX2 (ventral anterior homeobox 2)
- SPSB2 (splA/ryanodine receptor domain and SOCS box containing 2)
- FMNL2 (formin like 2)
- LINC02422 (long independently transcribed non-coding RNA 2422)

Score below 0.1, mostly text-mined (16):
ATR, ACP2, ART1, BCS1L, CLDN7, CRH, ETV5, MATN3, OCA2, CCL1, SLC25A1, TWIST1, C1QL1, ZNF469, TIPE3, ZC3H11B

Disease: Regular astigmatism - corneal
UMLS: C0339682
